Organism: Xenopus tropicalis
Source: Gene Ontology annotations
Aspect: biological process
Evidence codes: IBA biological aspect of ancestor

Genes annotated directly (1):
- nudt5 (nudix hydrolase 5): involved in, IBA

Further genes annotated to more specific terms (146):
gucy2dl atp5f1b nme7 LOC100489435 nudt2 atp5pd pde4d nt5c2 uck2 pde4c papss2 hk3 npr1 gucy2f dnajc27 nt5dc4 prpsap1 nme9 atp5f1e paics.2 gck adsl pkm pde8a impdh2
adk nme4 pde2a gart dhodh adss1 adcy6 entpd4 pgam2 aprtl tpi1 adcy9 atp6v1b2 adcy8 pde4a eno4 adcy4 pde4b LOC100493823 adss2 atp5f1c gucy2c hkdc1 nppb ctps1
mt-atp8 pde9a ak2 nppc ppat hprt1 LOC100485140 upp1 atp5mg prps1 atp5me adcy7 nudt4 atic gapdh gucy1b1 nme6 nme5 hkdc1l nt5e atp6v1a LOC100496629 papss1 ak3 ak4
eno1 ak1 ATP6 adcy1 atp5f1a atp5pf pfas hint1 LOC100492955 umps mt-atp6 aldoa LOC101732477 atp5mc3 cda ampd2 pde8b bpgm pfkp hk1 pfkm atp5mf parg pgam1 pde9al
atp5f1d gucy1a2 nme2 adcy5 impdh1 cmpk1 pklr gucy2g atp5mc2 pgk1 aprt enpp1 uck1 upp2 aldob ctps2 gmps paics npr2 atp5pb ran prpsap2 aldoc uckl1 LOC116407971
prps2 gpi eno3 atp6v1b1 nme3 LOC100145149 gucy1a1 rfk gucy1b2 atp6v1al ampd3 ampd1 atp5po cad gucy2d entpd7 mtnap1 LOC116408752 fignl1 ak9 LOC101732945

GO term: ribose phosphate metabolic process
The chemical reactions and pathways involving ribose phosphate, any phosphorylated ribose sugar.
Identifier: GO:0019693
Synonyms: ribose phosphate metabolism
Parent terms: is a organophosphate metabolic process; is a carbohydrate derivative metabolic process
Child terms with annotated genes: ribonucleotide metabolic process (142); ribose phosphate biosynthetic process (97); 5-phosphoribose 1-diphosphate metabolic process (4)
